neuromuscular synaptic transmission
Drosophila melanogaster, Gene Ontology annotations

The process of synaptic transmission from a neuron to a muscle, across a synapse.

Identifier: GO:0007274
Parent terms: is a chemical synaptic transmission
Aspect: biological process
Evidence codes: IBA biological aspect of ancestor; IDA direct assay; IEA electronic annotation; IEP expression pattern; IGI genetic interaction; IMP mutant phenotype

Genes annotated directly (51):
- Nlg2 (Neuroligin 2): involved in, IMP PMID:23136438
- beta-Spec (beta Spectrin): involved in, IMP PMID:11404407; IEA
- beag (beag): involved in, IMP PMID:22593074
- nwk (nervous wreck): involved in, IMP PMID:14980202; IBA
- sky (skywalker): involved in, IMP PMID:25422373
- CASK (CASK): involved in, IMP PMID:19379781
- cv-c (crossveinless c): involved in, IMP PMID:21228159
- stj (straightjacket): involved in, IMP PMID:18171920; IMP PMID:32792569
- Fsn (F-box synaptic protein): involved in, IMP PMID:17697379
- Syx18 (Syntaxin 18): involved in, IMP PMID:17267557
- twf (twinfilin): involved in, IMP PMID:20410372
- gbb (glass bottom boat): involved in, IMP PMID:15295025
- CG5541 (uncharacterized protein): involved in, IMP PMID:19144841
- Cdc42 (Cell division cycle 42): involved in, IGI with Dys PMID:21228159; IGI with cv-c PMID:21228159
- GluRIIB (Glutamate receptor IIB): involved in, IMP PMID:15788778
- Rim (Rab3 interacting molecule): involved in, IMP PMID:23175814
- Slob (Slowpoke binding protein): involved in, IMP PMID:21282401
- GluRIIA (Glutamate receptor IIA): involved in, IMP PMID:15788778; IDA PMID:16136672; IGI with KaiR1D PMID:28658618
- tkv (thickveins): involved in, IMP PMID:15295025
- Nrx-1 (Neurexin 1): involved in, IMP PMID:19379781; IMP PMID:23136438
- nonC (no-on-and-no-off transient C): involved in, IDA PMID:20826458
- Smu1 (Smu1 spliceosomal factor): involved in, IMP PMID:22593074
- Rbp (RIM-binding protein): involved in, IMP PMID:22174254
- Scamp (scamp): involved in, IGI with be PMID:19144841
- GluRIIE (Glutamate receptor IIE): involved in, IEP PMID:15788778
- rut (rutabaga): involved in, IMP PMID:15295025
- Ten-a (Tenascin accessory): involved in, IMP PMID:22426000; IEA
- Neto (Neuropilin and tolloid-like): involved in, IMP PMID:22499592
- Dys (Dystrophin): involved in, IDA PMID:16399704; IEA
- Smg6 (Smg6): involved in, IDA PMID:20826458
- Pink1 (PTEN-induced putative kinase 1): involved in, IMP PMID:20049710
- wrd (well-rounded): involved in, IMP PMID:16957085
- brp (bruchpilot): involved in, IMP PMID:18391075
- SERCA (Sarco/endoplasmic reticulum Ca(2+)-ATPase): involved in, IMP PMID:15520268
- wit (wishful thinking): involved in, IMP PMID:14507784
- apt (apontic): involved in, IMP PMID:11438940
- RhoGAP92B (Rho GTPase activating protein at 92B): involved in, IMP PMID:21041451
- ChAT (Choline acetyltransferase): involved in, IMP PMID:15295025; IBA
- be (ben): involved in, IMP PMID:19144841
- alpha-Spec (alpha Spectrin): involved in, IMP PMID:11404407; IEA
- Tbce (Tubulin-binding cofactor E): involved in, IMP PMID:19297412
- Nsf2 (N-ethylmaleimide-sensitive factor 2): involved in, IMP PMID:12150502
- GluRIIC (Glutamate receptor IIC): involved in, IEP PMID:15788778
- Smn (survival motor neuron): involved in, IMP PMID:23063130; IMP PMID:23063131
- Pka-R1 (Protein kinase, cAMP-dependent, regulatory subunit type 1): involved in, IMP PMID:15295025
- Upf2 (Upf2): involved in, IDA PMID:20826458
- cpx (complexin): involved in, IMP PMID:23769723
- Blos1 (Biogenesis of lysosome-related organelles complex 1, subunit 1): involved in, IMP PMID:20015953
- GluRIID (Glutamate receptor IID): involved in, IMP PMID:15788777; IEP PMID:15788778
- Ten-m (Tenascin major): involved in, IMP PMID:22426000; IEA
- fusl (fuseless): involved in, IMP PMID:18385325; IBA
